Organism: Homo sapiens
Source: GeneSigDB
Tissue: Lung
Study organism: Human
Platform: Custom Oligo Array
Source paper: PMID 11678601, Table11

Genes (7):
ATF3, CRY1, MT1X, MTF1, SIAH1, SOD1, TRAP1

Signature: Lung_Ye01_8genes
Table 1. Stress response genes; Cr-induced oxidative stress occurs at the gene expression level
